Set: GOBP_STEROID_CATABOLIC_PROCESS
Species: Mus musculus
Database: MSigDB 2026.2.Mm, GO biological process
Description: steroid catabolic process
Exact source: GO:0006706

Members (28):
Ugt1a7c, Cyp1a1, Cyp19a1, Akr1c18, Cyp1b1, Hsd11b1, Sult1e1, Ywhah, Hsd3b7, Scarb1, Hsd17b6, Akr1d1, Cyp7a1, Spp1, Cyp27b1, Apoe, Cbr1, Akr1c14, Fgf23, Cyp39a1, Srd5a2, Cyp24a1, Cyp27a1, Srd5a1, Hsd17b11,
Cyp1a2, Cyp46a1, Cbr1b
